GO term: positive regulation of macrophage migration inhibitory factor signaling pathway
Species: Rattus norvegicus
Database: Gene Ontology annotations
Description: Any process that activates or increases the frequency, rate or extent of macrophage migration inhibitory factor signaling pathway.
Identifier: GO:2000448
Synonyms: positive regulation of macrophage migration inhibitory factor signalling pathway; positive regulation of MIF signaling pathway
Parent terms: is a positive regulation of cytokine-mediated signaling pathway; is a regulation of macrophage migration inhibitory factor signaling pathway
Regulates: positively regulates macrophage migration inhibitory factor signaling pathway
Aspect: biological process
Evidence codes: ISO sequence orthology

Genes annotated directly (2):
- Cd74 (CD74 molecule): involved in, ISO
- Cxcr4 (C-X-C motif chemokine receptor 4): involved in, ISO
